Organism: Xenopus laevis
Source: Gene Ontology annotations
Aspect: molecular function
Evidence codes: IEA electronic annotation

Genes annotated directly (1):
- eef2k.L: enables, IEA

GO term: elongation factor-2 kinase activity
Catalysis of the reaction: ATP + [elongation factor 2] = ADP + [elongation factor 2] phosphate.
Identifier: GO:0004686
Synonyms: eEF-2 kinase activity
Parent terms: is a calcium/calmodulin-dependent protein kinase activity
